intracellular calcium activated chloride channel activity
Homo sapiens, Harmonizome dataset GO Molecular Function Annotations

Catalysis of the transmembrane transfer of chloride by a channel that opens in response to stimulus by a calcium ion or ions. Transport by a channel involves catalysis of facilitated diffusion of a solute (by an energy-independent process) involving passage through a transmembrane aqueous pore or channel, without evidence for a carrier-mediated mechanism. (Gene Ontology, GO_0005229)

Link: http://amigo.geneontology.org/amigo/term/GO:0005229
Set type: molecular function
Association: gene-molecular function associations from curated gene annotations
Measurement: association by literature curation

Genes (15):
ANO1, ANO10, ANO2, ANO3, ANO4, ANO5, ANO6, ANO7, ANO8, ANO9, CLCA1, CLCA2, CLCA4, NMUR2, TTYH3
